Organism: Homo sapiens
Source: TFLink, small- and large-scale evidence

Targets (11):
RACGAP1, FOXL1, FAXDC2, NUFIP2, ISL2, PPARG, ASF1A, NUP85, MBTD1, DAZAP1, PSMB6

Transcription factor: ZNF626 (zinc finger protein 626)
